Organism: Homo sapiens
Source: Human Phenotype Ontology gene annotations

Genes with this phenotype in their diseases (3):
- LMNA (lamin A/C): Atypical Werner syndrome (ORPHA:79474, very frequent)
- SMS (spermine synthase): X-linked intellectual disability, Snyder type (ORPHA:3063, occasional)
- UBE2A (ubiquitin conjugating enzyme E2 A): X-linked intellectual disability, Nascimento type (ORPHA:163956, occasional)

Phenotype: Patchy hypo- and hyperpigmentation
Identifier: HP:0007509
Synonyms: Patchy hypo- and hyper-pigmentation
Parent terms: is a Mixed hypo- and hyperpigmentation of the skin
